Organism: Homo sapiens
Source: Harmonizome dataset DISEASES Text-mining Gene-Disease Association Evidence Scores
Set type: disease
Association: gene-disease associations from automated text-mining of biomedical literature
Measurement: association by text-mining

Genes (284):
CD4, CD79A, GPAT3, CEMP1, PFN4, DHFR, LEAP2, PFN1, PFN2, TSPO, CD99, ADK, BAG1, CD9, OR2G2, CENPV, IFNG, MLF2, IL2, RHCE, STAB2, TOX, CHRFAM7A, IDO1, TNF,
ZNF35, TOX4, FDXR, RHD, IL10, TNFSF15, UPRT, NDUFB9, KLRG1, IL17D, LUC7L, HSPA4, DERA, MYD88, CNKSR2, ALLC, BAG5, LITAF, TES, SNRPF, ALPG, ALPP, ALPL, TSPAN3, NELFCD,
TPI1, TLR4, CTSL, MCM8, CD40, RP9, GGT1, ALB, CD40LG, PIGY, SAG, TLR2, DEFA5, EXTL3, OR10A4, CARTPT, TBX21, ATP13A1, EPGN, GGA2, IL4, RACK1, TMEM131, OXSM, LCK,
HDAC11, NDUFAB1, IMPDH1, IGHV3-30, SENP6, MMD2, ARPC2, RPLP2, LEFTY2, SRCIN1, ADA2, DBI, CXCL10, FDPS, IL1B, OSTC, MPDZ, LY75, IL6, BSX, LCT, GOLIM4, TYMS, CDK10, GPI,
CDC5L, GGPS1, RHBDL1, HLA-B, ERAP1, GLB1, TRIO, CKM, HLA-C, B2M, DHPS, GGA1, CATSPER1, ACTG1, UQCRFS1, ZNF77, CCR5, TADA3, CCL4L2, CCL4L1, SERPINA2, GPS1, OVGP1, GGT2P, SUB1,
GGA3, TLR9, CCL2, THAP3, ICAM1, AHCY, IL12B, GOT1, CD34, STRADA, WASL, H1-2, RAG2, NT5C, TNFRSF1A, GOT2, PTPRC, CSNK2B, AKR1D1, MGAM, CNST, CSN1S1, HSPD1, TK1, SMUG1,
CCL3, CYP11B1, SOCS2, LTF, CCL5, UCP2, CD80, UCKL1, IRF8, ART3, ART1, AHR, UCK1, HLA-A, GZMH, SEMA4A, FASLG, ACSS2, IFI30, CCR2, MYRF, CCL4, UNC93B1, ATG7, PIK3C2A,
PER1, SLC25A19, PTMS, TMEM245, GSTA3, GBP1, GSTA2, GSTA4, PGLYRP1, CD274, GSTA1, CHST3, TICAM2, CD59, UCK2, SKP1, SST, CXCL8, TNFRSF1B, IL27RA, LAP3, ZYX, EIF2AK4, HIF3A, CD244,
CFD, SLC30A1, IVD, ATAD2, UHRF1, ALYREF, CYP3A4, CAMP, HAT1, IL1A, SIX6, ABCA4, DRD5, RBFOX1, COL2A1, F9, STYK1, HES2, BLOC1S6, IRAK4, FLNB, DRD1, IGF1, ALOX12, NRL,
GCH1, WIPF2, CHL1, SLC9A3, MLXIPL, ANO1, RING1, CAMK2B, TAC1, ELOVL6, SPSB1, MRPL49, PCLAF, P2RX7, GYPA, NDUFS7, ADRB1, POLI, NDUFS4, WDFY2, CTTN, F3, ANG, LARS1, TACR1,
MIR221, SNORA29, CIITA, CRP, CD276, S100A9, HLA-G, STIL, UBE2K, TRAF6, ICOSLG, POU3F4, CAMK2G, ATG5, MBL2, PKLR, CCL21, ARHGEF1, OR4F29, NGDN, VIP, TPRG1L, DYNLRB1, DPAGT1, MAOA,
F2, H2AC20, H2AC19, H2AC18, UPP1, EXT1, EIF2S1, KRT18, ACE

Gene set: coccidiosis
A parasitic protozoa infectious disease that occurs in the intestinal tract of animals and humans caused by Coccidia protozoa. Immunocompromised persons are at greater risk of developing the infection. (Human Disease Ontology, DOID_2113)
